GO term: postsynaptic specialization membrane of symmetric synapse
Species: Rattus norvegicus
Database: Gene Ontology annotations
Description: The membrane component of the postsynaptic specialization of a symmetric synapse. This is the region of the postsynaptic membrane in which the population of neurotransmitter receptors involved in synaptic transmission are concentrated.
Identifier: GO:0099164
Parent terms: is a postsynaptic specialization membrane; part of postsynaptic specialization of symmetric synapse
Aspect: cellular component
Evidence codes: ISO sequence orthology

Genes annotated directly (1):
- Mkln1 (muskelin 1): is active in, ISO
